Organism: Danio rerio
Source: Alliance of Genome Resources disease annotations
Evidence codes: IEA electronic annotation

Associated genes (1):
- fdxr (ferredoxin reductase): implicated via orthology, IEA based on FDXR (Hsa)

Disease: multiple mitochondrial dysfunctions syndrome 9B
A multiple mitochondrial dysfunctions syndrome characterized by optic atrophy and/or auditory neuropathy variably associated with developmental delay or regression, global hypotonia, pyramidal and cerebellar signs, and seizures that has material basis in homozygous or compound heterozygous mutation in the FDXR gene on chromosome 17q25.
Identifier: DOID:0070736
Synonyms: FDXR-RELATED OPTIC ATROPHY MITOCHONDRIAL DYSFUNCTION SYNDROME; MMDS9B
Parent terms: is a autosomal recessive disease; is a multiple mitochondrial dysfunctions syndrome
